# short-rib thoracic dysplasia 18 with polydactyly

Organism: Homo sapiens
Source: Rat Genome Database disease ontology annotations
Evidence codes: IAGP association of genotype and phenotype

An asphyxiating thoracic dystrophy that has material basis in homozygous mutation in the IFT43 gene on chromosome 14q24.

Genes annotated directly (1):
- IFT43 (intraflagellar transport 43): IAGP from OMIM; IAGP from ClinVar PMID:16199547; IAGP from ClinVar PMID:21378380; 1 more

Identifier: DOID:0080293
Synonyms: SRTD18
Parent terms: is a asphyxiating thoracic dystrophy; is a autosomal recessive disease
